# Mullerian duct regression

Organism: Canis lupus familiaris
Source: Gene Ontology annotations
Aspect: biological process
Evidence codes: IBA biological aspect of ancestor; IEA electronic annotation

The process in which the Mullerian ducts, primordia of the oviducts, uterus and upper vagina, undergo regression in male embryos.

Genes annotated directly (1):
- AMH (anti-Mullerian hormone): involved in, IBA; IEA

Identifier: GO:0001880
Parent terms: is a developmental process involved in reproduction; is a anatomical structure regression; part of male sex differentiation
